microRNA set: UUAGUGU
Species: Homo sapiens
Database: miEAA, miRBase Seed family mature

microRNAs (1):
- hsa-miR-122b-5p
